Transcription factor: NKX3-1 (NK3 homeobox 1)
Species: Homo sapiens
Database: ChEA3 tissue library, pancreas
Content: genes co-expressed with the factor in samples of this tissue

Co-expressed genes (300):
NPM1P11, HNRNPA1P47, RP11-309P22.1, RP11-364M6.1, AC073264.10, RP1-292B18.1, RPL7P36, RPS5P7, RP4-775C13.1, IFNL3P1, AC004386.4, PSMC1P3, RP11-382J24.2, AK6P2, FARSBP1, MSX1, RP11-307L3.2, RPS20P35, RPS3AP5, BAG4, CDC42SE1, ZNF736P11Y, SEC63P2, RP11-113I24.1, RP6-159A1.2,
CTD-3233P19.8, ADRB1, DASS-23B5.1, RP13-383K5.4, RP11-548N1.1, GNAQP1, RP3-455H14.1, MTATP8P2, RPS3AP46, UBE2HP1, RP5-964H19.2, RP11-342F17.2, OR7E55P, PPP1R12BP1, GBP1P1, RP11-480O10.2, RP11-329N22.2, RP5-928E24.4, CDY7P, RPGRIP1, HMGN1P14, RP11-420K14.1, CTD-2299E8.1, RPL22P18, RP11-534I8.1,
CTD-2062F14.2, RP11-159K7.1, GPR85, PPM1N, IMPDH1P6, CYCSP35, LARP1BP1, VN1R8P, RPL7AP69, DNAJB5P1, RP11-266E8.2, NPM1P14, FGF8, RP11-350G24.2, PRAMEF17, RP11-104C4.6, RP11-638L3.4, RP11-1217F2.22, SLC25A48, AC090453.1, MTHFD2P1, RP11-628J14.1, MTND4P13, GCM1, AC025263.3,
RP11-43P5.1, RP11-472B18.1, ZNF72BP, TSPY5P, AC091493.1, EMX2, RP11-703I16.3, CRB1, CTAGE12P, UBE2NL, KRTAP5-4, BRD7P1, UBTFL9, MYOG, ERHP1, RP11-66N5.2, ZNF66, OR2H2, OR7E148P, CELF5, OR8B5P, MTND1P14, HTATSF1P1, DLX6, RP11-531F16.3,
SDAD1P2, RP11-93O17.2, VEZF1P1, EFR3B, NDUFB4P2, OR7E35P, AC008686.1, OTUD4P1, SLC35G3, SCUBE1, NT5C3AP1, AC010733.5, MARK2P8, ZNF92P2, LMO3, MTND5P21, HSP90AB3P, RP11-883G10.1, RPS2P45, RP3-341D10.1, CMB9-14B22.1, LYPD4, SVIL2P, TPT1P11, RPL23AP19,
PMS2P5, PPP1R2B, TPT1P12, FUCA1P1, OR7E21P, HNRNPA1P28, RPL6P21, SHLD2P2, CDKL1, CD3G, MTND2P40, ZNF284, ZNF723, SDHCP4, AC004938.5, ABC7-42418200C9.1, RP11-466F5.9, RP11-347H15.2, AC013470.6, FAM76A, BROX, RP11-494M8.1, CCNDBP1, TUBB4BP7, PDGFA,
WIF1, BCDIN3D, RNASEH2B, GRM3, RPL4P1, CTD-2538A21.1, WNT3, UBTFL11, GTF2IRD2P1, KLLN, RP11-532L16.1, SYCP3, CIBAR1P1, SERBP1P1, TTC39C, RP11-163G10.2, TBR1, NIFKP4, RP11-516A11.1, AC073055.2, TEX56P, SULT1A1, CT55, AC017078.1, YWHAQP7,
RP11-503N18.5, KXD1, ADNP, TUBBP2, RHD, EYA1, DDX6P2, PPIL6, MYADML, DCUN1D3, RP11-129B9.1, AKAP17BP, SLC13A1, USF1, RP4-673D20.6, PGK1P2, FAM110D, HMGB3P5, RHOXF2B, CCNL2P1, RP11-792A8.3, RP11-256K7.1, RP11-354K4.1, RPL7AP31, BCL10,
ZNF285, ALG14, FMR1, RP4-791C19.1, SHCBP1L, ERBB4, FGF18, RP11-451G4.2, HNRNPA1P23, KB-1980E6.2, SRGAP2B, RPS6P21, RP11-473P24.2, RP11-21G15.1, RP11-608O8.2, EEF1GP3, SPMIP2, ENO4, OPRK1, CD47, ARIH1, RP11-462L8.2, ZNF849P, ZNF688, PCNX2,
SENP2, EIF2S2P5, RP5-994D16.11, AC015688.3, ZNF733P, ST13P3, TMEM239, RPS4XP1, RP11-383G6.4, YWHAZP3, CFAP53, RP11-613H2.2, RP11-349N19.2, CACNG2, NAP1L1P2, RP11-112N23.1, SHLD2P1, RPL23AP48, ZNF519P3, RAD51AP1P1, GSTA9P, MARVELD2, MS4A10, GDPGP1, PGBD4,
MIR9-1HG, AC011043.2, AC011841.1, SERAC1, SLC60A2P1, RPL7AP64, SALL3, AICDA, SDC3, FKBP1C, PSG2, INTS6, CNR2, RP11-359H18.2, RP11-39C10.1, NDUFAF4P2, RP11-474L11.5, OFD1P17, PRSS3P1, ZNF680P1, MYO3B, SPATA6, CSRP3, CSF2RA, RP11-123C21.2,
USP44, ZNF736P1Y, BNIP3P8, MTND5P29, KLHL34, HS3ST3B1, IL5RA, GABBR2, AC108039.1, NPM1P39, CTD-2561J22.2, RP11-694O4.1, NMD3P1, RP1-34L19.1, EEF1A1P31, EEF1A1P11, RP11-179A10.2, RPL7P10, FANCD2, PDIK1L, CNDP1, TNIP3, GAN, RP11-114M5.1, TSPYL1
